Organism: Bos taurus
Source: Gene Ontology annotations
Aspect: biological process
Evidence codes: IEA electronic annotation

Genes annotated directly (1):
- CALM2 (calmodulin 2): involved in, IEA

GO term: negative regulation of calcium ion export across plasma membrane
Any process that stops, prevents or reduces the frequency, rate or extent of calcium ion export across the plasma membrane.
Identifier: GO:1905913
Synonyms: down regulation of calcium ion efflux from cell; down regulation of calcium ion export from cell; down-regulation of calcium ion efflux from cell; down-regulation of calcium ion export from cell; downregulation of calcium ion efflux from cell; downregulation of calcium ion export from cell
Parent terms: is a negative regulation of calcium ion transmembrane transport; is a regulation of calcium ion export across plasma membrane
Regulates: negatively regulates calcium ion export across plasma membrane
